Q fever
Homo sapiens, Enrichr library Rare Diseases AutoRIF ARCHS4 Predictions

Set type: genes associated with a disease
Resource: https://amp.pharm.mssm.edu/geneshot/

Genes (200):
ACSL1, ADA2, ADAM8, ADGRE2, ADORA2A, AMPD3, AOAH, AP5B1, APOBR, APOL3, AQP9, ARAP1, ARHGAP27, ARHGAP30, ARRB2, BCL3, C1QC, C3AR1, C5AR1, CASP4, CASP5, CCR1, CCR5, CCRL2, CD14,
CD163, CD274, CD4, CD40, CD53, CD68, CD86, CEBPB, CHST11, CHST15, CLEC4E, CREG1, CSF1R, CSF2RB, CTSB, CTSH, CTSS, CTSZ, CXCL16, CYBA, CYBB, CYTH1, CYTH4, DHX58, EFHD2,
EHBP1L1, EHD1, ELF4, ELL, EMILIN2, FCER1G, FCGRT, FERMT3, FGR, FMNL1, GBP2, GMIP, GNAI2, GPR132, GPR84, GPSM3, GRN, HCK, HCLS1, HELZ2, HK3, HLA-A, HLA-B, HLA-DRB1, HLA-E,
ICAM1, IFI30, IFNGR2, IL10RA, IL17RA, IL1RN, IL6R, IRAK2, IRF1, IRF5, ITGAX, LACTB, LAP3, LAPTM5, LCP1, LCP2, LGALS9, LILRA3, LILRA6, LILRB1, LILRB2, LILRB3, LILRB4, LITAF, LRRC25,
LSP1, LYN, MAN2B1, MAPKAPK2, MGAT1, MOB3C, MPEG1, MSC, MX2, MYD88, MYO1G, MYO9B, N4BP1, NADK, NCF1, NCF1B, NCF1C, NCF2, NCKAP1L, NFKB1, NFKB2, NFKBIE, NINJ1, NOD2, NPL,
OAS1, OAS2, OGFR, OSCAR, PARP10, PARP12, PARP14, PFKFB3, PIK3AP1, PIK3R5, PILRA, PIM3, PLAUR, PLEK, PLEKHO1, PLEKHO2, PPM1M, PPP1R18, PRKCD, PSAP, PTAFR, PTPN1, PTPN6, RAPGEF1, RASSF5,
RELB, RHOG, RIN3, RNF19B, RPS6KA1, SBNO2, SECTM1, SH3BP1, SIGLEC1, SIGLEC9, SIRPA, SLAMF7, SLC15A3, SLC2A6, SLC43A2, SMAP2, SPI1, SQOR, SRC, STAT6, STK40, STX11, STXBP2, SUSD6, TAP1,
TBXAS1, TCIRG1, TGFB1, THEMIS2, TICAM1, TLR2, TLR4, TLR8, TMBIM1, TMEM127, TNFAIP2, TNFRSF14, TNFRSF1B, TNIP1, TOM1, TRAF1, TRIM25, TYMP, TYROBP, UNC93B1, VASP, VAV1, WAS, WIPF1, ZC3H12A
